histone H4K8ac reader activity
Sus scrofa, Gene Ontology annotations

A histone reader that recognizes a histone H4 acetylated at lysine 8.

Identifier: GO:0140055
Parent terms: is a histone H4 reader activity
Aspect: molecular function
Evidence codes: IEA electronic annotation

Genes annotated directly (1):
- BRD4 (bromodomain containing 4): enables, IEA
